Organism: Homo sapiens
Source: Harmonizome dataset HMDB Metabolites of Enzymes
Set type: metabolite
Association: protein-metabolite associations by manual literature curation
Measurement: association by literature curation

Genes (34):
CPT1A, DGAT1, CETP, CPT1B, DGAT2, MTTP, MOGAT1, PNLIPRP1, APOB, SLC27A1, CPT2, APOC3, CD36, APOA4, MOGAT3, PNLIPRP2, LIPE, CEL, MOGAT2, APOA1, PLB1, APOE, LIPG, APOA5, LIPC,
PNLIP, PNPLA4, CES1, LIPF, MGLL, P4HB, PNPLA3, LIPA, LPL

Gene set: TG(18:3(9Z,12Z,15Z)/15:0/18:3(9Z,12Z,15Z))
Link: http://www.hmdb.ca/metabolites/HMDB55155
